Organism: Homo sapiens
Source: Harmonizome dataset CTD Gene-Chemical Interactions
Set type: chemical
Association: gene-chemical associations by manual literature curation
Measurement: association by literature curation

Genes (9):
- CASP9 (caspase 9)
- ESR2 (estrogen receptor 2)
- PARP1 (poly(ADP-ribose) polymerase 1)
- CYCS (cytochrome c, somatic)
- BCL2 (BCL2 apoptosis regulator)
- BIRC2 (baculoviral IAP repeat containing 2)
- CASP3 (caspase 3)
- ESR1 (estrogen receptor 1)
- BAX (BCL2 associated X, apoptosis regulator)

Set: gamma-sitosterol
Link: http://ctdbase.org/detail.go?type=chem&acc=C025473
